larval midgut junction Dh31 enteroendocrine cell
Drosophila melanogaster, Alliance of Genome Resources curated wild-type expression

Enteroendocrine cell of the larval midgut. These cells are precisely located at the junction between the anterior midgut and the middle midgut and are required for peristaltic movement in that region, through their secretion of the Dh31 hormone (LaJeunesse et al., 2010).

Identifier: FBbt:00058012
Synonyms: larval midgut junction Dh31 expressing cell
Parent terms: is a larval midgut Dh31 enteroendocrine cell; part of larval anterior-middle midgut junction

Genes expressed here (1):
- path (pathetic): (third instar larval stage, in situ reporter) PMID:20698983
